Compound: Kinome_1302
Species: Homo sapiens
Database: DSigDB
Evidence: kinase inhibitor profiling, Roche panel

Targets (2):
- PLK1 (polo like kinase 1): Ki 7.94328 nM
- PLK3 (polo like kinase 3): Ki 12.5893 nM
